Organism: Macaca mulatta
Source: Gene Ontology annotations
Aspect: biological process
Evidence codes: IBA biological aspect of ancestor; IEA electronic annotation; ISS sequence or structural similarity

Genes annotated directly (2):
- OPRK1 (opioid receptor kappa 1): involved in, IBA; IEA
- OPRM1 (opioid receptor mu 1): involved in, IBA; IEA; ISS

Genes annotated directly: involved in, IEA (6):
MRGPRX2, OPRD1, PENK, NPBWR1, A0A5F8AGU4, OPRL1

GO term: G protein-coupled opioid receptor signaling pathway
A G protein-coupled receptor signaling pathway initiated by an opioid binding to its receptor on the surface of a target cell, and ending with the regulation of a downstream cellular process.
Identifier: GO:0038003
Synonyms: opioid receptor signalling pathway
Parent terms: is a G protein-coupled receptor signaling pathway
Child terms with annotated genes: adenylate cyclase-inhibiting opioid receptor signaling pathway (1)
